Pluripotent stem cell, Skeletal muscle
Homo sapiens, CellMarker 2.0

Cell Ontology: CL:0002248
Papers: Paraxial mesoderm organoids model development of human somites. eLife 2022 (PMID 35088712)
Tissue: Skeletal muscle
Condition: normal

Marker genes (21):
- CDH2 (cadherin 2): reported as NCAD; experiment (PMID 35088712)
- COL2A1 (collagen type II alpha 1 chain): experiment (PMID 35088712)
- F-ACTIN: experiment (PMID 35088712)
- FOXC1 (forkhead box C1): experiment (PMID 35088712)
- FOXC2 (forkhead box C2): experiment (PMID 35088712)
- HES7 (hes family bHLH transcription factor 7): experiment (PMID 35088712)
- MEOX1 (mesenchyme homeobox 1): experiment (PMID 35088712)
- MEOX2 (mesenchyme homeobox 2): experiment (PMID 35088712)
- MIXL1 (Mix paired-like homeobox): experiment (PMID 35088712)
- NAAOG: experiment (PMID 35088712)
- NODAL (nodal growth differentiation factor): experiment (PMID 35088712)
- PAX1 (paired box 1): experiment (PMID 35088712)
- PAX3 (paired box 3): experiment (PMID 35088712)
- POU5F1 (POU class 5 homeobox 1): experiment (PMID 35088712)
- RIPPLY1 (ripply transcriptional repressor 1): experiment (PMID 35088712)
- SOX2 (SRY-box transcription factor 2): experiment (PMID 35088712)
- SOX9 (SRY-box transcription factor 9): experiment (PMID 35088712)
- TBX18 (T-box transcription factor 18): experiment (PMID 35088712)
- TBXT (T-box transcription factor T): reported as T; experiment (PMID 35088712)
- TCF15 (transcription factor 15): experiment (PMID 35088712)
- UNCX (UNC homeobox): experiment (PMID 35088712)
